Gene list: MIR3945
Species: Homo sapiens
Database: MSigDB 2026.2.Hs, miRDB microRNA targets
Description: Genes predicted to be targets of miRBase v22 microRNA hsa-miR-3945 in miRDB v6.0 with MirTarget v4 prediction scores > 80 (high confidence targets).
Publication: PMID 31504780

Members (41):
- ARPP19 (cAMP regulated phosphoprotein 19)
- BIRC6 (baculoviral IAP repeat containing 6)
- BTBD1 (BTB domain containing 1)
- C1orf74 (chromosome 1 open reading frame 74)
- CACNB4 (calcium voltage-gated channel auxiliary subunit beta 4)
- CADPS (calcium dependent secretion activator)
- CCBE1 (collagen and calcium binding EGF domains 1)
- CCDC178 (coiled-coil domain containing 178)
- CLPB (ClpB family mitochondrial disaggregase)
- COPS7B (COP9 signalosome subunit 7B)
- DTD1 (D-aminoacyl-tRNA deacylase 1)
- FAR2 (fatty acyl-CoA reductase 2)
- FNDC3B (fibronectin type III domain containing 3B)
- GABRG2 (gamma-aminobutyric acid type A receptor subunit gamma2)
- GHR (growth hormone receptor)
- GTF3C2 (general transcription factor IIIC subunit 2)
- HNRNPR (heterogeneous nuclear ribonucleoprotein R)
- IL26 (interleukin 26)
- KBTBD2 (kelch repeat and BTB domain containing 2)
- KCNC4 (potassium voltage-gated channel subfamily C member 4)
- KIRREL2 (kirre like nephrin family adhesion molecule 2)
- MIGA1 (mitoguardin 1)
- MYOF (myoferlin)
- PCDH9 (protocadherin 9)
- PCDHB3 (protocadherin beta 3)
- PIK3R5 (phosphoinositide-3-kinase regulatory subunit 5)
- RIC8B (RIC8 guanine nucleotide exchange factor B)
- RNFT2 (ring finger protein, transmembrane 2)
- RSKR (ribosomal protein S6 kinase related)
- RUMY1 (regulator of UNG2 and MKLN1 interacting yippee protein 1)
- RUMY2 (RUMY family member 2)
- RUMY4 (RUMY family member 4)
- SANBR (SANT and BTB domain regulator of CSR)
- SMIM43 (small integral membrane protein 43)
- SPATS2 (spermatogenesis associated serine rich 2)
- TADA1 (transcriptional adaptor 1)
- TRIM2 (tripartite motif containing 2)
- TRMT13 (tRNA methyltransferase 13)
- XPO1 (exportin 1)
- ZNF230 (zinc finger protein 230)
- ZNF93 (zinc finger protein 93)
